Organism: Xenopus laevis
Source: Alliance of Genome Resources disease annotations
Evidence codes: IEA electronic annotation

Associated genes (1):
- txnrd2.S (thioredoxin reductase 2 S homeolog): implicated via orthology, IEA based on TXNRD2 (Hsa)

Disease: glucocorticoid deficiency 5
A familial glucocorticoid deficiency that has material basis in homozygous mutation in the TXNRD2 gene on chromosome 22q11.
Identifier: DOID:0061244
Synonyms: GCCD5; TXNRD2-related condition
Parent terms: is a autosomal recessive disease; is a familial glucocorticoid deficiency; is a Adrenal Insufficiency
